Organism: Homo sapiens
Source: DisGeNET, all sources
Class: Pathologic Function

Score 0.3 or more (1):
ANG

Score 0.1 to 0.3 (18):
- ASS1 (argininosuccinate synthase 1)
- CEBPA (CCAAT enhancer binding protein alpha)
- DDIT3 (DNA damage inducible transcript 3)
- EPO (erythropoietin)
- HIF1A (hypoxia inducible factor 1 subunit alpha)
- IL6R (interleukin 6 receptor)
- MC1R (melanocortin 1 receptor)
- MC2R (melanocortin 2 receptor)
- MC3R (melanocortin 3 receptor)
- MC4R (melanocortin 4 receptor)
- MC5R (melanocortin 5 receptor)
- MT1A (metallothionein 1A)
- MT2A (metallothionein 2A)
- PPARD (peroxisome proliferator activated receptor delta)
- STAT5B (signal transducer and activator of transcription 5B)
- TF (transferrin)
- TFRC (transferrin receptor)
- NCOR1 (nuclear receptor corepressor 1)

Score below 0.1, mostly text-mined (5):
- CPB2 (carboxypeptidase B2)
- IL6 (interleukin 6)
- IL18 (interleukin 18)
- STAT3 (signal transducer and activator of transcription 3)
- TNF (tumor necrosis factor)

Disease: Acute-Phase Reaction
UMLS: C0001349
